Compound: Rimonabant
Species: Homo sapiens
Database: DSigDB
Evidence: PubChem bioassay activity

Targets (3):
- GMNN (geminin DNA replication inhibitor): Potency 13.3359 uM
- TDP1 (tyrosyl-DNA phosphodiesterase 1): Potency 18.8375 uM
- AR (androgen receptor): Ratio Potency (uM) 17.5925 uM; Potency 18.9959 uM; AR Potency (uM) 33.4915 uM
